Organism: Macaca mulatta
Source: Gene Ontology annotations
Aspect: biological process
Evidence codes: IEA electronic annotation

Genes annotated directly: involved in, IEA (4):
PCBP3, A0A1D5QC84, PCBP2, PCBP1

GO term: viral RNA genome replication
The replication of a viral RNA genome.
Identifier: GO:0039694
Parent terms: is a viral genome replication; is a RNA biosynthetic process
